Organism: Drosophila melanogaster
Source: Alliance of Genome Resources curated wild-type expression

Genes expressed here (30):
- nrv1 (nervana 1): (adult stage, in situ reporter) PMID:10452950
- tobi (target of brain insulin): (adult stage, RNA in situ) PMID:18396138
- nonA (no on or off transient A): (adult stage, immunohistochemistry) PMID:1740687
- mfrn (mitoferrin): (day 3 of adulthood, RT-PCR) PMID:20565922; (adult stage, RT-PCR) PMID:20565922
- pHCl-1 (pH-sensitive chloride channel 1): (adult stage, northern) PMID:12390512
- Oct-TyrR (Octopamine-Tyramine receptor): (adult stage, in situ reporter) PMID:25743690
- usp (ultraspiracle): (adult stage, RT-PCR) PMID:21507325
- Pebp1 (Phosphatidylethanolamine-binding protein 1): (adult stage, western) PMID:19309003
- SecCl (Secretory chloride channel): (adult stage, northern) PMID:12390512
- coil (coilin): (adult stage, immunohistochemistry) PMID:19158395
- Myo31DF (Myosin 31DF): (adult stage, in situ reporter) PMID:16618604
- vnd (ventral nervous system defective): (adult stage, immunohistochemistry) PMID:21422076; (adult stage, RNA in situ) PMID:21422076
- arm (armadillo): (adult stage, in situ reporter) PMID:18809674
- Fer3HCH (Ferritin 3 heavy chain homologue): (day 3 of adulthood, RT-PCR) PMID:20565922; (adult stage, RT-PCR) PMID:20565922
- mir-314 (mir-314 stem loop): (adult stage, transcript expression) PMID:30670478
- Lnk (Lnk): (adult stage, RT-PCR) PMID:20417156
- Fer2LCH (Ferritin 2 light chain homologue): (day 3 of adulthood, RT-PCR) PMID:20565922; (adult stage, RT-PCR) PMID:20565922
- norpA (no receptor potential A): (adult stage, in situ reporter) PMID:32502393; (adult stage, RT-PCR) PMID:19289084
- cad (caudal): (adult stage, in situ reporter) PMID:18656526; (adult stage, immunohistochemistry) PMID:18656526; 1 more
- List (Lithium-inducible SLC6 transporter): (adult stage, in situ reporter) PMID:19619614
- Fer1HCH (Ferritin 1 heavy chain homologue): (day 3 of adulthood, RT-PCR) PMID:20565922; (adult stage, RT-PCR) PMID:20565922
- Herc4 (HECT and RLD domain containing E3 ubiquitin ligase 4): (adult stage, RT-PCR) PMID:26508789
- mthl10 (methuselah-like 10): (adult stage, RT-PCR) PMID:29229844
- daw (dawdle): (adult stage, RT-PCR) PMID:24244197
- mir-958 (mir-958 stem loop): (adult stage, transcript expression) PMID:30670478
- PRAS40 (Proline-rich Akt substrate 40 kDa): (adult stage, RT-PCR) PMID:22264732
- lncRNA:CR46040 (long non-coding RNA:CR46040): (adult stage, RT-PCR) PMID:36930573
- ATP7 (ATP7): (adult stage, in situ reporter) PMID:18321764
- Gdap1 (Gdap1): (adult stage, in situ reporter) PMID:25122658
- alphaTub84B (alpha-Tubulin at 84B): (adult stage, in situ reporter) PMID:8065369

Further genes annotated to more specific terms (209):
18w, Adh, Amy-d, Amy-p, apolpp, Apoltp, Appl, AstA, AstA-R2, AstC, bbg, betaTry, BHD, bib, Bsg, Btk, bun, Burs, byn, CalpA, CCHa1, CCHa2, CecA1, CG12773, CG6484,
ChAT, CrebA, cry, ct, Cyp301a1, Cyt-b5, da, Dad, Ddc, Delta, Desi, Dh31, Dh31-R, Dh44-R2, dind, dlg1, DptA, drd, Dref, dsx, dve, e, E(spl)mbeta-HLH, Eaat2, ebd1,
EcR, Egfr, EMC1, EMC3, esg, eve, Fmr1, Fuca, GATAe, Gr22b, Gr22e, Gr23a, Gr28a, Gr28b, Gr2a, Gr32a, Gr43a, Gr57a, Gr64d, Gr64f, Gr66a, Gr93d, Gyc76C, H, Hey,
Hmgcr, Hmu, how, hry, IA-2, IBIN, Ilp3, Ilp7, InR, insc, Ir11a, Ir25a, Ir7a, kcc, klu, Krn, lab, lambdaTry, lectin-37Da, lectin-37Db, Lgr3, Lgr4, lin-28, Lk, Lkr,
lncRNA:sphinx, Lpin, LysB, LysC, LysD, LysE, Mco1, Mcr, mesh, mew, mex1, Mhc, Mip, mir-8, mir-ban, mira, Ms, msl-2, MsR1, MsR2, MsrA, mts, Mvl, mys, Ncc69,
Nha1, Nha2, Nhe1, Nhe2, ninaD, NPF, NPFR, nub, Obp19c, Obp19d, Obp56b, Obp56e, Octbeta2R, Octbeta3R, Orcokinin, otp, p38b, Pdf, Pdfr, per, PGRP-LA, PGRP-LB, ph-p, Phb1, Phb2,
pHCl-2, Poxn, Pp2A-29B, Ppn, pros, ptc, Pvf2, Pvr, Ret, rk, rl, RtGEF, RYa, sesB, SLC5A11, sNPF, sNPF-R, Sox21a, spi, SREBP, Ssk, Stat92E, Su(H), subdued, Sxl,
Tab2, Tdc2, Tep1, Tep2, Tep3, Tep4, Thor, tim, Tk, TkR86C, TkR99D, Tmc, to, TrpA1, Tsp2A, ttk, TyrR, TyrRII, upd1, upd3, Vha100-1, Vha100-2, Vha16-1, Vha26, Vha44,
Vha55, VhaAC39-1, VhaAC45, vvl, wg, yin, Zasp52, Zasp66, zfh2

Structure: adult gut
Structure consisting of a simple epithelium surrounded by visceral muscles, nerves and tracheae. The adult gut is divided into the adult foregut, midgut and hindgut regions, based on developmental origin.
Identifier: FBbt:00007513
Parent terms: is a gut; part of adult alimentary canal
Child terms with annotated genes: adult foregut (58); adult midgut (146); adult proventriculus (26); adult hindgut (40); adult enterocyte (22)
